# 42254

Organism: Homo sapiens
Source: miEAA, NPInter mature

microRNAs (3):
- hsa-miR-1271-3p
- hsa-miR-182-3p
- hsa-miR-96-5p
